SALL3 human tf ARCHS4 coexpression
Homo sapiens, Enrichr library ARCHS4 TFs Coexp

Set type: genes whose expression correlates most with the named gene across public RNA-seq samples
Resource: http://amp.pharm.mssm.edu/archs4

Genes (298):
AASS, ABHD12B, ABI2, AC018442.1, AC022182.2, ACAT2, ACVR2B, ADD2, ADGRL3, ADGRV1, ADH5, AGO2, AIF1L, ALDH7A1, ANKRD18CP, ANOS1, APELA, ARID1A, ASPM, ATP1B2, AUTS2, BARD1, BCAN, BCHE, BEND3,
BEST3, BEX3, BLM, BPTF, C13orf42, C18orf54, C3orf70, CA14, CACHD1, CACNA1A, CBX5, CCDC138, CCND2, CCND2P1, CDCA7L, CDH2, CECR2, CENPE, CENPK, CENPU, CENPV, CHD7, CHEK1, CKS2, CLSPN,
CNKSR3, CNMD, CORO2B, CRIPTO, CRIPTO3, CSMD2, CSRP2, CTBP2, CTC-359D24.3, CYP51A1P2, DBI, DCAF13, DCP2, DEPDC1B, DNMT3A, DNMT3B, DPPA4, DZIP1, ELOVL2, EPCIP, ESCO2, ETV1, EXTL2, FABP7, FAM133B,
FAM181B, FANCD2, FAT3, FGFR1, FGFR2, FKBP3, FOXD3, FZD3, FZD7, GABRB3, GAREM2, GCSH, GDPD2, GINS1, GINS2, GJC1, GLI2, GMNN, GPM6B, GPR173, GRIK3, GULP1, H2AZ1, HAT1, HAUS1,
HELLS, HES1, HHLA1, HIP1, HMGB1, HMGB3, HMGCS1, HNRNPA1, HNRNPA2B1, HSP90AA1, HSPD1P16, HSPE1, IDH1, IGDCC4, IGF2BP1, IGF2BP3, ILDR2, JADE1, JAM2, JARID2, KCNK10, KIF15, KLHDC8A, KLHL23, KNOP1,
KRT18P37, L1TD1, LDHB, LDLRAD3, LIN28A, LIX1, LRP4, LRRC3B, LRRIQ1, LRRN1, LRRN2, LUZP2, MAD2L1, MAGI1, MAP2, MARCKS, MEGF10, MID1, MIR9-1HG, MORF4L1, MSH2, MTA3, MYEF2, MYH10, NAA15,
NAE1, NANOG, NASP, NAV2, NCAN, NDC80, NFYB, NHSL1, NKX1-2, NLGN4X, NPAS3, NPM1, NR6A1, NTRK2, NUF2, NUSAP1, OTP, OTX1, OTX2, PABPC1P10, PAICS, PATZ1, PCLAF, PCYT1B, PDGFRA,
PFN2, PHC1, PHLPP1, PHYHIPL, PIMREG, PLEKHG4B, PMP2, POLR3G, POU2F1, POU3F2, PRDM14, PRR36, PSAT1, PSIP1, PSRC1, PTCH1, PTPRZ1, QKI, QSER1, RAN, RAP2A, RASL11B, RBPMS2, RFC4, RFTN2,
RFX4, RGMA, RND2, RNFT2, RO60, RP11-240B13.2, RPAIN, RRM1, SALL2, SALL4, SARNP, SDK2, SEMA6A, SEMA6D, SEPHS1, SEPTIN7, SETBP1, SEZ6L, SFRP1, SFRP2, SGO1, SGO2, SINHCAF, SKA3, SKIDA1,
SLC16A1, SLC16A2, SLC1A3, SLC35F1, SLC39A10, SLC7A3, SLITRK2, SLTM, SMC3, SNCAIP, SNRPGP10, SNRPN, SOX2, SOX4, SOX9, SRGAP2B, SRSF3, SSB, STOX2, SUMO1, SUPT16H, SUV39H2, SYT6, TCEAL8, TCF12,
TCF7L1, TEAD2, TERF1, TET1, TEX101, TGIF1, TLE1, TMSB4XP4, TOP2A, TOX3, TRIM24, TRIM71, TSPAN11, TSPAN6, TTYH1, TUBA1B, UGP2, USP44, VANGL2, VASH2, VRTN, WDHD1, WDR93, WHRN, WNK3,
WNT7A, WSCD1, YBX1P6, ZFAND6P1, ZFP42, ZIC2, ZIC3, ZIC5, ZNF286A, ZNF423, ZNF43, ZNF462, ZNF521, ZNF532, ZNF608, ZNF649, ZNF704, ZNF714, ZNF730, ZNF738, ZNF814, ZNF93, ZSCAN10
